Organism: Sus scrofa
Source: Gene Ontology annotations
Aspect: biological process
Evidence codes: IBA biological aspect of ancestor; IEA electronic annotation

Genes annotated directly (1):
- PDE4DIP: involved in, IBA

Genes annotated directly: involved in, IEA (9):
- AKAP9 (A-kinase anchoring protein 9)
- ARMH3 (armadillo like helical domain containing 3)
- CAMSAP2 (calmodulin regulated spectrin associated protein family member 2)
- RAB33B (RAB33B, member RAS oncogene family)
- RAB43 (RAB43, member RAS oncogene family)
- RBSN (rabenosyn, RAB effector)
- STX18 (syntaxin 18)
- STX5 (syntaxin 5)
- USP6NL (USP6 N-terminal like)

Further genes annotated to more specific terms (2):
- MAP2K1 (mitogen-activated protein kinase kinase 1)
- MAP2K2 (mitogen-activated protein kinase kinase 2)

GO term: regulation of Golgi organization
Any process that modulates the frequency, rate or extent of Golgi organization.
Identifier: GO:1903358
Synonyms: regulation of Golgi organisation
Parent terms: is a regulation of organelle organization
Regulates: regulates Golgi organization
Child terms with annotated genes: regulation of Golgi inheritance (2)
